Organism: Mus musculus
Source: miEAA, miRBase Seed family mature

microRNAs (1):
- mmu-miR-7052-3p

microRNA set: CUCUGCC
